Virus-Host PPI P-HIPSTer 2020
Organism: Homo sapiens
Source: Enrichr
Each entry lists human proteins that interact, or are predicted to interact, with a virus or viral protein.

## Rift Valley fever virus polymerase
Genes: YWHAG, YWHAE, YWHAB, YWHAQ, SFN, YWHAZ, YWHAH

## Rio Bravo virus non-structural protein NS2b
Genes: SRC, STAT1, STAT3, EP300, GRB2

## Rio Bravo virus matrix protein M
Genes: APP, UBC, BAG3, STAT3, EP300, UBD

## Rio Bravo virus non-structural protein NS1
Genes: YWHAG, SRC, STAT1, YWHAB, YWHAQ, SFN, GRB2, YWHAZ

## Rotavirus A VP6 (gene: VP6)
Genes: NPM1, YWHAE, YWHAQ, BRCA1, GRB2, YWHAZ

## Rotavirus C guanylyltransferase (gene: VP3)
Genes: YWHAG, YWHAE, YWHAB, YWHAQ, SFN, YWHAZ, YWHAH

## Rotavirus C major inner capsid protein (gene: VP6)
Genes: NPM1, ITGA4, BRCA1, GRB2, ESR1

## Rotavirus C outer capsid spike protein (gene: VP4)
Genes: STAT1, CLTCL1, YWHAQ, CLTC, ATM, BRCA1

## SARS coronavirus endoRNAse (gene: orf1ab)
Genes: RB1, RBL1, RBL2, UBC, UBB, ISG15

## SFTS virus HB29 RNA polymerase
Genes: YWHAG, YWHAE, YWHAB, YWHAQ, SFN, YWHAZ, YWHAH

## Sabia mammarenavirus glycoprotein precursor
Genes: PCNA, YWHAE, YWHAQ, BRCA1, GRB2, ESR1, YWHAZ

## Sapovirus Hu/Dresden/pJG-Sap01/DE hypothetical protein
Genes: YWHAG, YWHAE, YWHAB, YWHAQ, SFN, YWHAZ, YWHAH

## Semliki Forest virus E3 protein
Genes: SRC, STAT1, STAT3, ARHGEF4, GRB2, ELAVL1, EGFR

## Orf virus ORF062 DNA topoisomerase type I
Genes: YWHAG, SRC, YWHAB, BAG3, EP300, ATM, GRB2, TP53

## Simian foamy virus bet protein
Genes: YWHAG, YWHAE, YWHAB, YWHAQ, SFN, YWHAZ, YWHAH

## Simian foamy virus bet protein fragment
Genes: YWHAG, YWHAE, YWHAB, YWHAQ, SFN, YWHAZ, YWHAH

## Sindbis virus e-3 structural protein
Genes: SMAD3, SRC, STAT1, STAT3, ARHGEF4, GRB2, ELAVL1

## Small anellovirus 2 hypothetical protein
Genes: YWHAG, YWHAE, YWHAB, YWHAQ, SFN, YWHAZ, YWHAH

## Sosuga virus fusion protein
Genes: MAFF, C4BPA, LIN7B, LIG4, RCOR1

## Sosuga virus matrix protein
Genes: YWHAG, YWHAE, YWHAB, YWHAQ, SFN, GRB2, YWHAZ, YWHAH

## Sudan ebolavirus second secreted glycoprotein (gene: GP)
Genes: IGSF6, YWHAE, TRGV3, CD8B, CTLA4, YWHAH, SIRPB2

## Sudan ebolavirus membrane-associated protein (gene: VP24)
Genes: SRC, STAT1, STAT3, FN1, ATM, GRB2, VCAM1

## Sudan ebolavirus - Nakisamata membrane-associated protein (gene: VP24)
Genes: SRC, STAT1, STAT3, FN1, ATM, GRB2, VCAM1

## Sudan ebolavirus - Nakisamata polymerase (gene: L)
Genes: YWHAG, YWHAE, YWHAB, YWHAQ, SFN, YWHAZ, YWHAH

## Sudan ebolavirus - Nakisamata matrix protein (gene: VP40)
Genes: YWHAG, YWHAE, YWHAB, YWHAQ, GRB2, YWHAZ, EZR, YWHAH

## Titi monkey adenovirus ECC-2011 pol
Genes: YWHAG, YWHAE, YWHAB, YWHAQ, SFN, YWHAZ, YWHAH

## Titi monkey adenovirus ECC-2011 V
Genes: YWHAG, YWHAE, YWHAB, YWHAQ, SFN, YWHAZ, YWHAH

## Torque teno virus 1 VP2 (gene: orf2/4)
Genes: YWHAG, YWHAE, YWHAB, YWHAQ, SFN, YWHAZ, YWHAH

## Torque teno virus 1 VP3 (gene: orf2/5)
Genes: YWHAG, YWHAE, YWHAB, YWHAQ, SFN, YWHAZ, YWHAH

## Torque teno virus 10 hypothetical protein
Genes: YWHAG, YWHAE, YWHAB, YWHAQ, SFN, YWHAZ, YWHAH

## Torque teno virus 12 hypothetical protein
Genes: YWHAG, YWHAE, YWHAB, YWHAQ, SFN, YWHAZ, YWHAH

## Torque teno virus 28 hypothetical protein
Genes: YWHAG, YWHAE, YWHAB, YWHAQ, SFN, YWHAZ, YWHAH

## Torque teno virus 3 ORF1/1
Genes: YWHAG, YWHAE, YWHAB, YWHAQ, SFN, YWHAZ, YWHAH

## Torque teno virus 3 ORF1/2
Genes: YWHAG, YWHAE, YWHAB, YWHAQ, SFN, YWHAZ, YWHAH

## Vaccinia virus large subunit of mRNA capping enzyme (gene: D1R)
Genes: YWHAG, RB1, YWHAE, YWHAB, YWHAQ, SFN, YWHAZ, YWHAH

## Vaccinia virus hypothetical protein (gene: A11R)
Genes: YWHAG, YWHAE, YWHAB, YWHAQ, SFN, YWHAZ, YWHAH

## Vaccinia virus core protein (gene: A12L)
Genes: YWHAG, YWHAE, YWHAB, YWHAQ, SFN, YWHAZ, YWHAH

## Vaccinia virus Hypothetical protein (gene: F11L)
Genes: YWHAG, YWHAE, YWHAB, YWHAQ, SFN, YWHAZ, YWHAH

## Vaccinia virus DNA-binding phosphoprotein (gene: I3L)
Genes: YWHAG, YWHAE, YWHAB, YWHAQ, SFN, YWHAZ, YWHAH

## Vaccinia virus unchracterized protein (gene: K7R)
Genes: SRC, DDX3X, STAT1, STAT3, EP300, GRB2

